superoxide metabolic process (GO:0006801)
Caenorhabditis elegans, WormEnrichr library GO Biological Process GeneRIF

Set type: genes linked to the term through PubMed papers that mention both

Genes (9):
crim-1 sod-2 hif-1 glod-4 daf-16 dct-17 ins-7 sod-3 sod-1
